Organism: Mus musculus
Source: MSigDB 2026.2.Mm, Mammalian Phenotype Ontology

Members (6):
Ddx19b, Dhx58, Rnf122, Tank, Trim29, Unc93b1

Gene set: MP_INCREASED_INTERFERON_ALPHA_SECRETION
increase in the production or release of one of the type I interferons produced by peripheral blood leukocytes or lymphoblastoid cells that has antiviral activity and activates natural killer cells and B cells
Exact source: MP:0008562
